pyrimidine ribonucleoside monophosphate metabolic process
Sus scrofa, Gene Ontology annotations

The chemical reactions and pathways involving pyrimidine ribonucleoside monophosphate, a compound consisting of a pyrimidine base linked to a ribose sugar esterified with phosphate on the sugar.

Identifier: GO:0009173
Synonyms: pyrimidine ribonucleoside monophosphate metabolism
Parent terms: is a pyrimidine nucleoside monophosphate metabolic process
Child terms with annotated genes: pyrimidine ribonucleoside monophosphate biosynthetic process (9); pyrimidine ribonucleoside monophosphate catabolic process (6); CMP metabolic process (7); TMP metabolic process (3); UMP metabolic process (13)
Aspect: biological process
Evidence codes: IEA electronic annotation

Genes annotated directly (1):
- CDA (cytidine deaminase): involved in, IEA

Further genes annotated to more specific terms (12):
UCK2, UCKL1, UMPS, UCK1, UPP2, UPP1, DPYD, NT5C, DPYS, DHODH, CAD, NT5M
